# choroidal sclerosis

Organism: Drosophila melanogaster
Source: Alliance of Genome Resources disease annotations
Evidence codes: IEA electronic annotation

Associated genes (1):
- CG34357 (uncharacterized protein): implicated via orthology, IEA based on GUCY2D (Hsa)

Identifier: DOID:980
Synonyms: CACD; CACD1; central areolar choroidal dystrophy; central areolar choroidal dystrophy 1; central areolar choroidal sclerosis; choroidal degenerations
Parent terms: is a choroid disease; is a eye degenerative disease
